Organism: Homo sapiens
Source: miEAA, NPInter mature

microRNAs (29):
hsa-miR-129-2-3p hsa-miR-130a-3p hsa-miR-145-3p hsa-miR-19a-3p hsa-miR-19b-1-5p hsa-miR-19b-2-5p hsa-miR-205-3p hsa-miR-2052 hsa-miR-20a-3p hsa-miR-23a-3p hsa-miR-23b-3p hsa-miR-23c hsa-miR-3167 hsa-miR-335-3p hsa-miR-33a-3p hsa-miR-33b-3p hsa-miR-374a-3p hsa-miR-4328 hsa-miR-450b-3p hsa-miR-507 hsa-miR-513a-3p hsa-miR-514b-3p hsa-miR-5195-3p hsa-miR-556-3p hsa-miR-557
hsa-miR-575 hsa-miR-586 hsa-miR-656-3p hsa-miR-876-3p

microRNA set: RBPMS2
